Organism: Homo sapiens
Source: RegNetwork

Targets (1):
DNMT3A

Regulator: MDM2 (MDM2 proto-oncogene)
